microRNA set: Nucleolus
Species: Rattus norvegicus
Database: miEAA, RNALocate mature

microRNAs (33):
- rno-miR-192-5p
- rno-miR-30c-5p
- rno-miR-34b-5p
- rno-miR-542-3p
- rno-miR-152-3p
- rno-miR-7a-5p
- rno-miR-18a-5p
- rno-miR-363-5p
- rno-miR-193a-3p
- rno-miR-450a-5p
- rno-miR-34c-5p
- rno-let-7e-5p
- rno-miR-329-3p
- rno-miR-101a-3p
- rno-miR-30e-5p
- rno-miR-378a-3p
- rno-miR-143-3p
- rno-miR-190a-5p
- rno-miR-21-5p
- rno-miR-338-5p
- rno-miR-129-5p
- rno-miR-494-3p
- rno-miR-193a-5p
- rno-miR-19b-3p
- rno-miR-301a-3p
- rno-miR-434-3p
- rno-miR-106b-5p
- rno-miR-664-3p
- rno-miR-206-3p
- rno-miR-22-3p
- rno-miR-320-3p
- rno-miR-351-5p
- rno-miR-340-5p
